Organism: Rattus norvegicus
Source: Gene Ontology annotations
Aspect: biological process
Evidence codes: IBA biological aspect of ancestor; IEA electronic annotation; IMP mutant phenotype; ISO sequence orthology; ISS sequence or structural similarity

Genes annotated directly (8):
- Apoc1 (apolipoprotein C1): involved in, ISO
- Apoc3 (apolipoprotein C3): involved in, IBA; ISO
- Gpld1 (glycosylphosphatidylinositol specific phospholipase D1): involved in, ISS; ISO
- Pak4 (p21 (RAC1) activated kinase 4): involved in, IEA; ISO
- Pik3cg (phosphatidylinositol-4,5-bisphosphate 3-kinase, catalytic subunit gamma): involved in, IMP PMID:21435395
- Plin1 (perilipin 1): involved in, ISO
- Plin5 (perilipin 5): involved in, ISS; IEA; ISO
- Sorl1 (sortilin related receptor 1): involved in, IEA; ISO

GO term: negative regulation of triglyceride catabolic process
Any process that decreases the frequency, rate, or extent of the chemical reactions and pathways resulting in the breakdown of triglyceride.
Identifier: GO:0010897
Synonyms: negative regulation of triacylglycerol catabolic process
Parent terms: is a regulation of triglyceride catabolic process; is a negative regulation of lipid catabolic process; is a negative regulation of triglyceride metabolic process
Regulates: negatively regulates triglyceride catabolic process
